# positive regulation of metanephros development

Organism: Homo sapiens
Source: Harmonizome dataset GO Biological Process Annotations 2015
Set type: biological process

Any process that increases the rate, frequency or extent of metanephros development. Metanephros development is the process whose specific outcome is the progression of the metanephros over time, from its formation to the mature structure. The metanephros is an organ that filters the blood and excretes the end products of body metabolism in the form of urine. (Gene Ontology, GO_0072216)

Genes (14):
ADIPOQ, AGTR2, BASP1, EGR1, GDNF, LIF, MYC, PAX2, PAX8, PDGFA, PDGFB, PDGFRB, RET, WT1

Link: http://amigo.geneontology.org/amigo/term/GO:0072216
